Gene list: Glycogen storage disease type 5
Species: Homo sapiens
Database: Enrichr library Rare Diseases AutoRIF ARCHS4 Predictions
Set type: genes associated with a disease
Resource: https://amp.pharm.mssm.edu/geneshot/

Genes (200):
FYCO1, RPL3L, ANKRD2, LDHD, PRKAG3, SYPL2, KCNJ12, SNTA1, CACNG1, KLHL38, CTDNEP1, TRIP10, ADSS1, SH3BGR, ENO3, LRRC39, TNNI2, DCAF6, MAF1, VGLL2, SVIL, FBP2, WI2-1896O14.1, ZBTB47, SGCA,
NUCB1, ILRUN, SCN4A, TRIM54, RAD23A, TNNT1, YIPF7, MAPKAPK2, DYRK1B, ATP2A2, FXYD1, ASB10, TMEM38A, CMYA5, TCAP, PGM1, JPH1, HHATL, SHISA4, SGCG, KLHL41, SPEG, AGL, NEB, COX6A2,
ACTN3, MYOM1, SMCO1, TPM2, TMEM52, FHL1, RAB1B, PRKACA, SLN, GPD1L, TXLNB, PTPA, CLTB, PYGM, STBD1, MYF6, UPF1, STYXL2, USP19, CA3, PDLIM3, GRINA, MYOM2, PLEKHM2, ANXA11,
C10orf71, FHL3, MYBPC2, ART1, USF2, PDE4DIP, TMOD4, CLPTM1, NRAP, LMOD2, DUSP13B, SMTNL1, ZNF865, TRDN, CLCN1, CKM, APH1A, CUEDC1, ALPK3, BIN1, RXRA, EHBP1L1, STAC3, RTN2, MFN2,
MYOZ1, CAND2, SYNPO, PERM1, CAPNS1, MYOT, COQ8A, CALML6, TOM1, WDTC1, JPH2, SMYD1, PPP1R3A, HSPB8, PHKA1, EEF1A2, MYL1, PADI2, PGAM2, ZNF768, LRRC14B, LRRC20, CACNA1S, CASQ1, RPL7P3,
DLST, NFE2L1, SMTNL2, FITM1, CHMP4B, CENPB, AKT1S1, TNNC2, CSRP3, CKMT2, XIRP2, KIF1C, USP13, MYLK2, SYNM, ACO2, MYO18B, HJV, MYH1, FBXO40, GYS1, PPDPFL, SEMA6C, ANKRD23, KLHL40,
ESRRA, PLPP7, ACTA1, MYADML2, ZDHHC5, NT5C1A, DNASE1L1, MYPN, TNNT3, CLUH, CORO6, CLIC5, RYR1, MYO18A, DVL1, ACADVL, UCP3, MYOM3, TNNC1, PROB1, ASB2, ATP2A1, SRL, MYBPC1, DUSP29,
MYH2, CYB5R1, PEBP4, TCEA3, APOBEC2, DHRS7C, FHOD1, OPTN, FLII, YBX3, TMBIM1, PACSIN3, PFKFB1, MACROD1, MYOZ3, ABRA, MB, LDB3, AMPD1, CRAT, RP11-766F14.2, OGDH, OBSCN, PPP1R3C, HSPB6
